RP11-307C12.12
Homo sapiens, miEAA, NPInter mature

microRNAs (3):
- hsa-miR-187-3p
- hsa-miR-3184-3p
- hsa-miR-423-5p
